# Cd70

Organism: Mus musculus
Source: miEAA, miRTarBase mature

microRNAs (2):
- mmu-miR-350-3p
- mmu-miR-694
